# Low-frequency sensorineural hearing impairment

Organism: Homo sapiens
Source: Human Phenotype Ontology gene annotations

A form of sensorineural hearing impairment that affects primarily the lower frequencies.

Genes with this phenotype in their diseases (4):
- ZMPSTE24 (zinc metallopeptidase STE24): Hutchinson-Gilford progeria syndrome (ORPHA:740, frequent)
- WFS1 (wolframin ER transmembrane glycoprotein): autosomal dominant nonsyndromic hearing loss 6 (OMIM:600965)
- STXBP2 (syntaxin binding protein 2): familial hemophagocytic lymphohistiocytosis 5 (OMIM:613101, 1/1)
- LMNA (lamin A/C): Hutchinson-Gilford progeria syndrome (ORPHA:740, frequent)

Identifier: HP:0008573
Synonyms: Low-frequency sensorineural hearing loss
Parent terms: is a Sensorineural hearing impairment
